Organism: Homo sapiens
Source: miEAA, GO Annotations indirect mature

microRNAs (23):
- hsa-miR-1827
- hsa-miR-1910-3p
- hsa-miR-218-5p
- hsa-miR-2467-3p
- hsa-miR-3612
- hsa-miR-3664-3p
- hsa-miR-3670
- hsa-miR-377-5p
- hsa-miR-3934-3p
- hsa-miR-4257
- hsa-miR-4433a-3p
- hsa-miR-4537
- hsa-miR-455-3p
- hsa-miR-4659a-5p
- hsa-miR-4659b-5p
- hsa-miR-4695-5p
- hsa-miR-4768-3p
- hsa-miR-6086
- hsa-miR-6499-3p
- hsa-miR-650
- hsa-miR-6511a-5p
- hsa-miR-6516-5p
- hsa-miR-6854-5p

microRNA set: N-acylneuraminate-9-phosphatase activity (GO:0050124)
